microRNA set: Pallister-Killian Syndrome
Species: Homo sapiens
Database: miEAA, HMDD precursor

microRNAs (1):
hsa-mir-1244-1
